microRNA set: NONHSAG021027
Species: Homo sapiens
Database: miEAA, NPInter mature

microRNAs (6):
hsa-miR-7-2-3p, hsa-miR-330-3p, hsa-miR-326, hsa-miR-3139, hsa-miR-760, hsa-miR-328-3p
